PMC9099323-44229 2022 5 MOESM1 ESM.xlsx-GSE24739 Down-regulated-Table S3 List Of Identified DEGs By The GEO2R Analysis Of GSE24739 GEO Datasets P-value 0 05 logFC 1
Homo sapiens, Enrichr library Rummagene signatures

Study: PMC9099323, GSE24739
Set type: gene sets mined from supplementary tables of open-access papers
Resource: https://rummagene.com/

Labelled down (89):
ACTL6A, ARRB1, ASL, ATPSCKMT, AUP1, BCCIP, BRCC3, CBR4, CCDC86, CCDC90B, CNPY4, COG4, COQ5, CRADD, CRYZ, CSTF3, DLC1, EHD3, ELOVL6, ENTPD5, ESYT1, FASTKD1, FSCN1, GART, GAS2L1,
GATAD2A, GATD3, GCDH, GLIPR2, GLT8D1, GRPEL1, GTF3C6, HECTD3, HIBCH, HPF1, HSD17B4, ICMT, INTS13, KANK1, KATNBL1, KCNK5, KPNB1, LMAN2L, LY6E, MARCKS, MKKS, MRPL3, MTAP, NCF4, NCKIPSD,
NDUFA8, NDUFAF1, NFE2, NLN, NMI, PCMT1, PCYT2, PHF6, PLD1, PRIMPOL, PRPSAP1, PRXL2B, RAB10, RAB27B, REPIN1, RMI2, RNF135, RRAS2, RXFP1, SANBR, SCFD2, SCRN3, SELPLG, SLC25A20, SPATS2,
SPNS1, STEAP3, STON2, STYXL1, TAF6, TBCK, TFB1M, TIMMDC1, TRAPPC12, TRIM6, TUBB6, UBE2F, VPS45, XPR1
